Gene list: GOMF_PROSTAGLANDIN_H2_ENDOPEROXIDASE_REDUCTASE_ACTIVITY
Species: Mus musculus
Database: MSigDB 2026.2.Mm, GO molecular function
Description: prostaglandin H2 endoperoxidase reductase activity
Exact source: GO:0036130

Members (12):
Akr1b1, Akr1b7, Akr1c12, Akr1c13, Akr1c14, Akr1c18, Akr1c19, Akr1c20, Akr1c21, Akr1c6, Akr1cl, Prxl2b
